Organism: Homo sapiens
Source: Harmonizome dataset Pathway Commons Protein-Protein Interactions
Set type: interacting protein
Association: protein-protein associations from low-throughput or high-throughput protein-protein interaction data
Measurement: association by data aggregation

Genes (2074):
A1CF, AAK1, AARD, AASS, ABCB7, ABCD3, ABCE1, ABCF1, ABCF3, ABRAXAS2, ABT1, ACACA, ACADM, ACIN1, ACLY, ACOT8, ACOT9, ACOX1, ACSL5, ACTA1, ACTA2, ACTB, ACTBL2, ACTC1, ACTG1,
ACTL6A, ACTN1, ACTN4, ACTR1A, ACTR1B, ACTR2, ADD1, ADD3, ADNP, ADSL, AFG2A, AFG2B, AFG3L2, AGBL1, AGL, AGO1, AGO2, AGO3, AGRN, AHCY, AHNAK, AIFM1, AIMP1, AIMP2, AKAP1,
AKAP8, AKAP8L, ALB, ALDH18A1, ALDH1B1, ALDH2, ALDH3A2, ALDH8A1, ALDH9A1, ALDOC, ALKBH5, ALYREF, AMPD1, ANAPC1, ANAPC2, ANAPC7, ANK2, ANKRD26, ANKRD30B, ANLN, ANP32A, ANP32B, ANXA1, ANXA11, ANXA2,
ANXA4, ANXA7, AP1B1, AP1G2, AP2A1, AP2B1, AP2M1, AP3B1, AP4S1, APBB1IP, APEX1, API5, APOB, APOBEC3B, APOBEC3C, AQR, ARAP1, ARCN1, ARF1, ARF4, ARF5, ARF6, ARFGEF2, ARFIP1, ARG1,
ARGLU1, ARHGEF1, ARHGEF2, ARID1A, ARID2, ARID3A, ARL1, ARNT, ARRB1, ASAH1, ASCC2, ASCC3, ASF1A, ASF1B, ASPH, ASS1, ATAD3A, ATF6, ATG3, ATG4B, ATG7, ATIC, ATM, ATP1A1, ATP1A2,
ATP2A2, ATP5F1A, ATP5F1B, ATP5F1C, ATP5F1D, ATP5MF, ATP5MG, ATP5PB, ATP5PD, ATP5PO, ATR, ATRX, ATXN2L, AUH, AURKA, AURKB, AZI2, AZU1, BABAM1, BABAM2, BAG4, BANF1, BAZ1A, BCAP31, BCAS2,
BCKDHA, BCL2L11, BCL7C, BCLAF1, BCR, BID, BLM, BMI1, BMP2K, BPIFC, BRCA1, BRCC3, BRD2, BRD4, BRD7, BRD8, BRIX1, BTAF1, BTK, BUB1, BUB1B, BUB3, BUD23, BUD31, BYSL,
BZW1, BZW2, C10orf90, C18orf32, C19orf53, C1QBP, C4BPA, C8orf33, CABIN1, CAD, CALCOCO2, CALD1, CALM1, CALML5, CALR, CALU, CAMK1D, CAMK2D, CAMK2G, CAMKK2, CAMSAP3, CAND1, CANX, CAPG, CAPNS1,
CAPRIN1, CAPZA1, CAPZB, CARD10, CARM1, CAT, CAVIN1, CAVIN3, CBR3, CBS, CBX1, CBX2, CBX3, CBX4, CBX5, CCAR1, CCDC124, CCDC158, CCDC59, CCDC6, CCDC86, CCDC88C, CCN1, CCNB1, CCNT1,
CCT2, CCT3, CCT4, CCT5, CCT6A, CCT7, CCT8, CD19, CDC16, CDC20, CDC23, CDC27, CDC42, CDC5L, CDC73, CDK1, CDK12, CDK2, CDK2AP1, CDK3, CDK4, CDK9, CDKN2AIP, CELF1, CELF2,
CENPE, CENPV, CEPT1, CFAP410, CFL1, CGGBP1, CHAF1A, CHAMP1, CHCHD1, CHCHD2, CHD1L, CHD3, CHD4, CHD7, CHD8, CHEK1, CHERP, CHLSN, CHMP2A, CHRAC1, CHTF18, CHUK, CIRBP, CKAP4, CKAP5,
CKB, CLASP1, CLIC1, CLINT1, CLOCK, CLP1, CLPB, CLPX, CLTC, CLTCL1, CMAS, CMSS1, CMYA5, CNBP, CNN3, CNOT1, CNOT10, CNOT12, CNOT3, CNP, COA6, COBLL1, COL17A1, COL8A1, COLGALT1,
COPA, COPB1, COPB2, COPE, COPG1, COPG2, COPS3, COPS5, COPS6, COQ8A, COX6C, COXFA4, CPNE3, CPSF1, CPSF2, CPSF3, CPSF4, CPSF6, CPSF7, CPT1A, CRKL, CRYBG1, CSDE1, CSE1L, CSK,
CSNK1A1, CSNK2A1, CSNK2A2, CSNK2B, CSTB, CSTF1, CSTF2, CSTF3, CTBP1, CTCF, CTNNA1, CTNND1, CTPS1, CTPS2, CTSA, CTSD, CTSG, CTTN, CUL1, CUL3, CWC15, CWF19L1, CWF19L2, CYB5R4, CYFIP1,
CYFIP2, CYP2C8, CYP4Z2P, DAP3, DARS1, DARS2, DAZAP1, DBR1, DCAF1, DCAF4, DCAF6, DCD, DCTN1, DCTN2, DDA1, DDB1, DDB2, DDOST, DDR1, DDRGK1, DDX1, DDX17, DDX18, DDX19A, DDX19B,
DDX20, DDX21, DDX23, DDX24, DDX27, DDX39A, DDX39B, DDX3X, DDX3Y, DDX4, DDX41, DDX42, DDX46, DDX47, DDX5, DDX50, DDX52, DDX54, DDX55, DDX56, DDX6, DECR1, DECR2, DEPDC7, DGAT2L7P,
DHRS2, DHX15, DHX16, DHX30, DHX38, DHX57, DHX8, DHX9, DIAPH1, DIAPH3, DIDO1, DIMT1, DIS3, DIS3L2, DKC1, DLAT, DLD, DLST, DMAP1, DNAAF4, DNAH1, DNAJA1, DNAJA2, DNAJA3, DNAJB1,
DNAJB11, DNAJB6, DNAJC10, DNAJC13, DNAJC9, DNM1L, DNM2, DNMT1, DNTTIP1, DOCK1, DOCK2, DOCK5, DOCK7, DOCK8, DOK1, DPF2, DPM1, DPM3, DPY30, DR1, DRAP1, DRG1, DSC1, DSC2, DSG1,
DSP, DST, DTYMK, DUS3L, DUT, DYNC1H1, DYNC1I2, DYNC1LI1, DYNC1LI2, DYNLL1, EBNA1BP2, ECH1, ECPAS, ECT2, EDC4, EEA1, EED, EEF1A1, EEF1A1P5, EEF1A2, EEF1B2, EEF1D, EEF1E1, EEF1G, EEF2,
EEFSEC, EFTUD2, EGFR, EHD1, EHD4, EHHADH, EHMT1, EHMT2, EIF2B4, EIF2D, EIF2S1, EIF2S2, EIF2S3, EIF3A, EIF3B, EIF3C, EIF3CL, EIF3D, EIF3E, EIF3F, EIF3G, EIF3H, EIF3I, EIF3K, EIF3L,
EIF3M, EIF4A1, EIF4A2, EIF4A3, EIF4B, EIF4E, EIF4EBP3, EIF4ENIF1, EIF4G1, EIF4G2, EIF4H, EIF5A, EIF5A2, EIF5B, EIF6, ELAVL1, ELF2, ELP1, EMG1, EML4, ENAH, ENO1, ENO2, EP400, EPB41,
EPB41L1, EPB41L2, EPB41L3, EPB41L5, EPDR1, EPPK1, EPRS1, EPS8L2, ERAL1, ERCC1, ERCC3, ERCC6L, ERH, ERI1, ESF1, ESRRA, ETF1, ETFA, ETV6, EWSR1, EXOC1, EXOC2, EXOC3, EXOC4, EXOC5,
EXOC7, EXOSC1, EXOSC10, EXOSC2, EXOSC4, EXOSC5, EXOSC6, EXOSC7, EXOSC9, EZR, F7, FAF1, FAM120A, FAM151B, FAM91A1, FANCD2, FANCI, FAR1, FARP1, FARSA, FASN, FASTKD2, FAU, FBL, FBXO22,
FBXO38, FBXO6, FBXW7, FBXW8, FEN1, FER, FERMT1, FGFBP1, FHOD1, FIP1L1, FLCN, FLG2, FLII, FLNA, FLNB, FMR1, FN1, FNIP1, FNTA, FOXK1, FTSJ3, FUBP1, FUBP3, FUS, FXR1,
FYTTD1, G3BP1, G3BP2, GABARAP, GABARAPL1, GABARAPL2, GAK, GANAB, GAPDH, GAR1, GART, GATAD2A, GATAD2B, GCC1, GCDH, GCN1, GEMIN4, GEMIN5, GEMIN6, GFAP, GLA, GLG1, GMPPA, GMPS, GNA14,
GNAS, GNB3, GNL3, GOLGA2, GOLGB1, GPATCH4, GPC4, GPC6, GPKOW, GPRC5A, GPS2, GRB7, GRSF1, GRWD1, GSDME, GSE1, GSK3A, GSK3B, GSN, GSPT1, GSTK1, GSTP1, GTF2B, GTF2E1, GTF2E2,
GTF3C1, GTF3C2, GTF3C3, GTF3C4, GTF3C5, GTPBP1, GTPBP10, GTPBP4, GUF1, GULP1, GVINP1, GYG1, GYS1, H1-0, H1-1, H1-10, H1-2, H1-3, H1-4, H1-5, H2AC19, H2AC4, H2AC7, H2AJ, H2AZ2,
H2BC13, H2BC15, H2BC21, H2BC3, H2BC7, H3-3A, H3-4, H4C6, HACD3, HACL2, HADHA, HADHB, HARS1, HARS2, HASPIN, HAT1, HAUS7, HAX1, HBA2, HBD, HBS1L, HDAC1, HDAC2, HDAC3, HDAC6,
HDLBP, HEBP1, HELLS, HEXIM1, HEXIM2, HIC2, HIGD1A, HIP1R, HIRA, HK1, HKDC1, HLA-B, HLTF, HMG20B, HMGA1, HMGB1, HMGB2, HMGB3, HNF4A, HNRNPA0, HNRNPA1, HNRNPA2B1, HNRNPA3, HNRNPAB, HNRNPC,
HNRNPD, HNRNPDL, HNRNPF, HNRNPH1, HNRNPH2, HNRNPH3, HNRNPK, HNRNPL, HNRNPLL, HNRNPM, HNRNPR, HNRNPU, HNRNPUL1, HNRNPUL2, HP1BP3, HPF1, HPRT1, HPSE, HRNR, HS2ST1, HSD17B10, HSD17B4, HSDL2, HSP90AA1, HSP90AA2P,
HSP90AB1, HSP90B1, HSPA12A, HSPA1B, HSPA1L, HSPA4, HSPA5, HSPA6, HSPA7, HSPA8, HSPA9, HSPB1, HSPD1, HSPE1, HSPH1, HTATSF1, HTR4, HTR7, HUWE1, IARS1, IDH3A, IDH3B, IDH3G, IDS, IFI16,
IGF2BP1, IGF2BP2, IGF2BP3, IGHA1, IGHG2, IGHM, IGKC, IGKV1-5, IK, IKBKE, IKBKG, ILF2, ILF3, ILK, IMP3, IMPDH2, INO80E, INPPL1, INTS1, INTS12, INTS13, INTS3, INTS6, INTS8, IPO13,
IPO4, IPO5, IPO7, IPO9, IQGAP1, IQGAP2, IQGAP3, IRAK1, IRS4, ITCH, ITGB4, ITPK1, JAK2, JUP, KANSL1, KARS1, KBTBD6, KCNAB1, KCNAB2, KCNH2, KCTD12, KDM1A, KDM3A, KEAP1, KHDRBS1,
KHSRP, KIF11, KIF21A, KIF27, KIF2A, KIF2C, KIF3A, KIF4A, KIF5B, KIFBP, KIFC1, KLB, KLF16, KMT2D, KMT5C, KNL1, KPNA1, KPNA2, KPNA4, KPNB1, KRT1, KRT10, KRT13, KRT14, KRT15,
KRT16, KRT17, KRT18, KRT19, KRT2, KRT24, KRT3, KRT4, KRT5, KRT6A, KRT6B, KRT6C, KRT7, KRT71, KRT73, KRT75, KRT76, KRT77, KRT78, KRT8, KRT80, KRT82, KRT9, KTI12, KTN1,
KYAT3, LAD1, LAMB2, LARP1, LARP1B, LARP4, LARP4B, LARS1, LAS1L, LBR, LDHA, LDHAL6A, LDHB, LDLRAP1, LENG9, LETM2, LGALS1, LGALS3, LGALS3BP, LGALS7B, LGMN, LIG3, LIMA1, LIMS1, LIN28B,
LIN7C, LLGL1, LMNA, LMO7, LONP1, LRPPRC, LRRC1, LRRC40, LRRC47, LRRC59, LRRK2, LRWD1, LSG1, LSM1, LSM12, LSM14A, LSM14B, LSM2, LSM3, LSM4, LSM6, LSM7, LUC7L, LUC7L2, LUC7L3,
LYAR, LYZ, MACC1, MACF1, MAD1L1, MAD2L2, MAGEA6, MAGED2, MAGEE2, MAMDC2, MAN1B1, MAP1B, MAP1S, MAP2K2, MAP2K3, MAP2K4, MAP2K7, MAP3K11, MAP3K3, MAP3K8, MAP4, MAP4K4, MAP7, MAPK1, MAPK12,
MAPK14, MAPK3, MAPK8, MAPKAP1, MARCKS, MARCKSL1, MARK1, MARK2, MARK3, MARK4, MARS1, MATR3, MAX, MAZ, MBD2, MBD3, MCM2, MCM3, MCM4, MCM5, MCM6, MCM7, MCMBP, MDC1, MDH2,
MDM2, MDN1, ME2, MED1, MED12, MED12L, MED16, MED4, MELK, MEPCE, MET, METTL1, METTL13, METTL17, MFAP4, MGME1, MGMT, MICU1, MIDEAS, MIF, MLEC, MLH1, MLKL, MMS19, MNDA,
MOGS, MORF4L1, MORF4L2, MOV10, MPG, MPHOSPH10, MPO, MPP2, MRE11, MRM1, MRPL11, MRPL12, MRPL16, MRPL17, MRPL40, MRPL48, MRPL9, MRPS11, MRPS12, MRPS14, MRPS16, MRPS18B, MRPS18C, MRPS2, MRPS22,
MRPS23, MRPS27, MRPS28, MRPS31, MRPS34, MRPS35, MRPS7, MRPS9, MSH2, MSH3, MSH5, MSH6, MTA1, MTA2, MTA3, MTCL3, MTDH, MTFMT, MTHFD1, MTHFD1L, MTHFD2, MTREX, MTUS2, MVP, MYBBP1A,
MYC, MYCBP2, MYH10, MYH14, MYH9, MYL1, MYL12A, MYL6, MYLK2, MYO15B, MYO1B, MYO1C, MYO1D, MYO5C, MYO9A, MYO9B, NAA38, NACA, NACC1, NAP1L1, NARS1, NARS2, NASP, NAT1, NAT10,
NAV3, NBN, NBR1, NCAPD2, NCAPD3, NCAPG, NCAPH, NCLN, NCOA7, NCOR1, NCOR2, NDC80, NDUFA5, NDUFA8, NDUFB4, NDUFS1, NDUFS2, NDUFS3, NEDD4, NEK9, NELFA, NELFB, NELFCD, NELFE, NF1,
NFATC2, NFATC2IP, NFIA, NFIC, NFKB1, NFKB2, NFKBIA, NFKBIB, NGEF, NIBAN2, NIF3L1, NIP7, NIPBL, NIPSNAP1, NIPSNAP2, NKRF, NME1, NME2, NMT1, NOA1, NOB1, NOC3L, NOC4L, NOLC1, NOMO2,
NONO, NOP14, NOP16, NOP2, NOP53, NOP56, NOP9, NPLOC4, NPM1, NQO2, NR2C2, NR2F1, NR2F2, NR2F6, NR4A2, NRF1, NRG1, NSF, NSMAF, NSRP1, NSUN2, NSUN5, NTPCR, NUAK1, NUCB1,
NUCLEOLIN, NUDC, NUDT1, NUDT16, NUDT16L1, NUDT21, NUF2, NUFIP2, NUMA1, NUP107, NUP133, NUP153, NUP155, NUP160, NUP210, NUP214, NUP37, NUP88, NUP93, NUP98, NUSAP1, NXF1, OAT, OBSL1, OCIAD2,
OFD1, OLA1, ORC2, ORC3, OTUB2, OXSR1, P4HA1, P4HB, PABPC1, PABPC4, PABPN1, PAICS, PAK1, PAK4, PARP1, PARP12, PARP2, PARP4, PARVA, PARVB, PATL1, PATZ1, PAXIP1, PBRM1, PBXIP1,
PCBD1, PCBP1, PCBP2, PCF11, PCMT1, PCNA, PCNT, PDCD6IP, PDF, PDHA1, PDHB, PDIA3, PDIA4, PDIA6, PDLIM7, PDPK1, PDXK, PECR, PEG10, PEG3, PELO, PELP1, PES1, PFKM, PFKP,
PFN1, PFN2, PGAM2, PGAM5, PGD, PGGT1B, PGK1, PGM3, PHB1, PHC2, PHF21A, PHF3, PHF5A, PHGDH, PIAS2, PICALM, PIGK, PIK3R4, PIM1, PIP, PIP4K2A, PKM, PKN1, PKN2, PKNOX1,
PKP1, PKP3, PLEC, PLK1, PLOD1, PLOD3, PLRG1, PLS3, PNKP, PNN, PNO1, PNPLA6, POF1B, POFUT2, POGZ, POLD1, POLD2, POLD3, POLDIP2, POLDIP3, POLE, POLE2, POLG, POLG2, POLR1A,
POLR1C, POLR1G, POLR2A, POLR2B, POLR2C, POLR2D, POLR2E, POLR2H, POLR2I, POLR3A, POLR3B, POLR3C, POLR3D, POLR3E, POLR3F, POLRMT, POP1, POP4, POP5, POU2AF1, POU2F1, PPA1, PPFIA1, PPIA, PPIG,
PPIL4, PPL, PPM1D, PPM1G, PPP1CA, PPP1CB, PPP1CC, PPP1R10, PPP2CA, PPP2R1A, PPP2R1B, PPP2R2B, PPP6C, PPP6R3, PPT1, PRCC, PRDM16, PRDX1, PRDX2, PRDX3, PRDX4, PRDX6, PRH2, PRKAA1, PRKAA2,
PRKAB1, PRKAB2, PRKACA, PRKAG1, PRKAG2, PRKCA, PRKCD, PRKCI, PRKCSH, PRKCZ, PRKDC, PRKG1, PRMT1, PRMT5, PRP4K, PRPF19, PRPF3, PRPF31, PRPF38B, PRPF39, PRPF4, PRPF40A, PRPF6, PRPF8, PRPH,
PRPS2, PRRC2A, PRRC2C, PRRX1, PSIP1, PSMA1, PSMA2, PSMA3, PSMA4, PSMA5, PSMA6, PSMA7, PSMB1, PSMB2, PSMB3, PSMB4, PSMB5, PSMC1, PSMC2, PSMC3, PSMC4, PSMC5, PSMC6, PSMD1, PSMD11,
PSMD12, PSMD13, PSMD2, PSMD3, PSMD4, PSMD5, PSMD6, PSME3, PSME4, PSPC1, PSTPIP2, PTBP1, PTBP2, PTBP3, PTCD1, PTCD3, PTGES2, PTGS2, PTK2B, PTP4A3, PTPN14, PTRH2, PUF60, PUM1, PUM2,
PURA, PUS1, PUS7, PUS7L, PWP1, PYCR1, PYCR3, PYGB, QARS, QPCT, RAB15, RAB1A, RAB33B, RAB39A, RAB3GAP2, RAB7A, RACGAP1, RACK1, RAD18, RAD21, RAD23B, RAD50, RAE1, RAF1, RALY,
RAMAC, RAN, RANBP2, RANBP6, RANGAP1, RARS1, RARS2, RASAL3, RAVER1, RBBP4, RBBP5, RBBP6, RBBP7, RBM10, RBM12, RBM14, RBM15, RBM17, RBM19, RBM22, RBM26, RBM27, RBM28, RBM3, RBM34,
RBM39, RBM4, RBM42, RBM45, RBM7, RBMS1, RBMX, RBMXL2, RCBTB1, RCC1, RCC2, RCN1, RCN2, RCOR1, RDX, RECQL, REL, RELA, RELB, REPIN1, RFC1, RFC2, RFC3, RFC4, RFC5,
RFTN1, RFX1, RFX5, RIF1, RING1, RIOK1, RNASE3, RNASEH1, RNF130, RNF17, RNF2, RNF213, RNF32-DT, RNGTT, RNH1, RNMT, RO60, ROCK2, RPA1, RPA2, RPA3, RPF2, RPL10, RPL10A, RPL10L,
RPL11, RPL12, RPL13, RPL13A, RPL14, RPL15, RPL17, RPL18, RPL18A, RPL19, RPL21, RPL22, RPL23, RPL23A, RPL24, RPL26, RPL26L1, RPL27, RPL27A, RPL28, RPL29, RPL3, RPL30, RPL31, RPL32,
RPL35, RPL35A, RPL36, RPL36A, RPL37, RPL37A, RPL38, RPL4, RPL5, RPL6, RPL7, RPL7A, RPL7L1, RPL8, RPLP0, RPLP1, RPLP2, RPN1, RPN2, RPP30, RPP38, RPS10, RPS11, RPS12, RPS13,
RPS14, RPS15, RPS15A, RPS16, RPS17, RPS18, RPS19, RPS2, RPS20, RPS21, RPS23, RPS24, RPS25, RPS26, RPS27, RPS27L, RPS28, RPS29, RPS3, RPS3A, RPS4X, RPS4Y1, RPS4Y2, RPS5, RPS6,
RPS6KA1, RPS6KA3, RPS6KA4, RPS6KA6, RPS6KB2, RPS7, RPS8, RPS9, RPSA, RPTN, RRBP1, RRP1, RRP12, RRS1, RSL1D1, RTCA, RTCB, RTRAF, RUVBL1, RUVBL2, RXRB, S100A10, S100A11, S100A16, S100A2,
S100A8, S100A9, SACK1H, SAFB2, SAMHD1, SAP130, SARNP, SARS1, SART1, SART3, SATB1, SCAF11, SCAF4, SCAF8, SCML2, SCRIB, SCYL2, SDAD1, SDHA, SDHB, SEC23A, SEC23B, SEC24A, SEC24B, SEC24C,
SEC31A, SEC31B, SEC61A1, SEH1L, SENP3, SEPTIN2, SEPTIN7, SEPTIN9, SERBP1, SERPINA12, SERPINB12, SERPINB13, SERPINB2, SERPINB3, SERPINB4, SET, SETX, SF3A1, SF3A2, SF3A3, SF3B1, SF3B2, SF3B3, SF3B4, SF3B5,
SFI1, SFN, SFPQ, SFXN1, SGPL1, SHC1, SHLD1, SHLD2, SHMT2, SHOC2, SHROOM3, SIK2, SIK3, SIN3A, SIN3B, SIRT7, SKIC3, SKIC8, SKP1, SLC1A3, SLC25A1, SLC25A11, SLC25A12, SLC25A13, SLC25A22,
SLC25A3, SLC25A4, SLC25A5, SLC25A6, SLC3A2, SLFN5, SLIRP, SLIT2, SLK, SLTM, SLU7, SMAD2, SMAD6, SMAP1, SMARCA2, SMARCA4, SMARCA5, SMARCAD1, SMARCAL1, SMARCB1, SMARCC1, SMARCC2, SMARCD1, SMARCE1, SMC1A,
SMC2, SMC3, SMC4, SMCHD1, SMN2, SMU1, SMURF2, SNAPC4, SND1, SNRNP200, SNRNP40, SNRNP70, SNRPA, SNRPA1, SNRPB, SNRPB2, SNRPC, SNRPD1, SNRPD2, SNRPD3, SNRPE, SNRPG, SNRPN, SNU13, SNUPN,
SNW1, SNX12, SNX2, SOX15, SP1, SP3, SPAG17, SPATA7, SPATS2L, SPEN, SPG7, SPR, SPTAN1, SPTBN1, SPTLC1, SQOR, SQSTM1, SRC, SREK1, SRF, SRP14, SRP19, SRP54, SRP68, SRP72,
SRP9, SRPK1, SRPRA, SRPRB, SRRM1, SRRM2, SRRT, SRSF1, SRSF10, SRSF11, SRSF2, SRSF3, SRSF4, SRSF5, SRSF6, SRSF7, SRSF9, SSB, SSBP1, SSR4, SSUH2, STAB1, STAG1, STAG2, STAT1,
STAT3, STAU1, STBD1, STK10, STK24, STK3, STK33, STK4, STRAP, STX7, SUB1, SUCLG1, SUGT1, SUMO1, SUMO2, SUMO3, SUPT16H, SUPT4H1, SUPT5H, SUPV3L1, SURF4, SUZ12, SYK, SYMPK, SYNCRIP,
SYNE1, TAB2, TAF12, TAF15, TAF5L, TAF9, TAGLN2, TANC2, TANK, TAOK1, TARDBP, TARS2, TBC1D15, TBC1D2B, TBK1, TBKBP1, TBL1XR1, TBL2, TCEAL1, TCP1, TDP1, TDRD5, TECR, TEFM, TENM3,
TERF2, TERF2IP, TEX10, TF, TFAM, TFAP4, TFB2M, TFCP2, TFCP2L1, TFG, TFPI, TGM1, TGM3, THAP1, THBS1, THOC1, THOC2, THOC6, THRAP3, THUMPD1, THYN1, TIA1, TIAL1, TICAM2, TIMM50,
TJP1, TJP2, TLN1, TLN2, TMED1, TMED10, TMED2, TMED7, TMED9, TMEM109, TMEM160, TMEM214, TMOD3, TMPO, TNFAIP2, TNIK, TNIP2, TNK1, TNK2, TNKS, TNPO1, TNRC6B, TOE1, TOP1, TOP2A,
TOPBP1, TOPORS, TOR1AIP1, TOX4, TP53, TP53BP1, TPI1, TPR, TPX2, TRA2A, TRA2B, TRAF6, TRANK1, TRAP1, TRIM11, TRIM21, TRIM25, TRIM28, TRIM29, TRIP12, TRIP13, TRMT112, TRMT1L, TRMT2A, TRMT6,
TRMT61A, TRMT61B, TRRAP, TRUB1, TSG101, TSLIG2, TSLIG3A, TSLIG3B, TSN, TSR1, TSR2, TTC27, TTF2, TTK, TTN, TUBA1A, TUBA1B, TUBA1C, TUBA3E, TUBA4A, TUBA8, TUBB, TUBB1, TUBB2A, TUBB3,
TUBB4B, TUBB6, TUBG1, TUBGCP2, TUBGCP3, TUBGCP4, TUFM, TWF1, TXN, U2AF1, U2AF2, U2SURP, UBA5, UBA52, UBAP2L, UBB, UBC, UBD, UBE2M, UBE2N, UBE2O, UBE2Q1, UBE2S, UBE3C, UBL4A,
UBN1, UBP1, UBR2, UBR4, UBR5, UCHL5, UFL1, UHRF1, UHRF2, ULK3, UMPS, UNC45A, UNC80, UPF1, UPF2, USF1, USF2, USO1, USP10, USP11, USP14, USP19, USP24, USP34, USP39,
USP48, USP7, USP9X, UTP14A, UTP3, UTRN, VARS2, VASP, VCP, VDAC2, VIM, VPS33A, VPS33B, VPS36, VPS4A, VPS51, VPS54, VRK1, VTN, WAPL, WARS1, WASF1, WASF2, WBP2, WBP4,
WDFY3, WDR11, WDR18, WDR33, WDR45B, WDR5, WDR6, WDR77, WIZ, WRNIP1, WWP1, WWP2, XAB2, XPA, XPO1, XPO5, XPO6, XPOT, XRCC1, XRCC5, XRCC6, XRN1, XRN2, YAE1, YARS2,
YBEY, YBX1, YBX3, YEATS2, YEATS4, YLPM1, YME1L1, YTHDC2, YTHDF1, YTHDF2, YTHDF3, YWHAB, YWHAE, YWHAG, YWHAQ, YWHAZ, YY1, ZBTB17, ZBTB7A, ZBTB7B, ZBTB7C, ZC2HC1A, ZC3H11A, ZC3H15, ZC3H4,
ZC3HAV1, ZC3HAV1L, ZC3HC1, ZCCHC3, ZCCHC8, ZFP91, ZFR, ZHX3, ZKSCAN7, ZMYM2, ZMYM3, ZMYM4, ZNF121, ZNF207, ZNF281, ZNF326, ZNF335, ZNF462, ZNF510, ZNF638, ZNF644, ZNF787, ZRANB2, ZZZ3

Set: GTF2I
general transcription factor IIi. This gene encodes a phosphoprotein containing six characteristic repeat motifs. The encoded protein binds to the initiator element (Inr) and E-box element in promoters and functions as a regulator of transcription. This locus, along with several other neighboring genes, is deleted in Williams-Beuren syndrome. There are many closely related genes and pseudogenes for this gene on chromosome 7. This gene also has pseudogenes on chromosomes 9, 13, and 21. Alternatively spliced transcript variants encoding multiple isoforms have been observed. [provided by RefSeq, Jul 2013] (NCBI Entrez Gene Database, 2969)
Link: http://www.ncbi.nlm.nih.gov/gene/2969
